Organism: Drosophila melanogaster
Source: Alliance of Genome Resources disease annotations
Evidence codes: IEA electronic annotation

Associated genes (1):
- BBS8: implicated via orthology, IEA based on TTC8 (Hsa), Ttc8 (Mmu)

Disease: Bardet-Biedl syndrome 8
A Bardet-Biedl syndrome that has material basis in homozygous mutation in the TTC8 gene on chromosome 14q31.
Identifier: DOID:0110130
Synonyms: BBS8
Parent terms: is a Bardet-Biedl syndrome
